pyridoxal phosphate binding
Arabidopsis thaliana, Gene Ontology annotations

Binding to pyridoxal 5' phosphate, 3-hydroxy-5-(hydroxymethyl)-2-methyl4-pyridine carboxaldehyde 5' phosphate, the biologically active form of vitamin B6.

Identifier: GO:0030170
Parent terms: is a anion binding; is a vitamin B6 binding
Aspect: molecular function
Evidence codes: IBA biological aspect of ancestor; IDA direct assay; IEA electronic annotation; ISS sequence or structural similarity

Genes annotated directly (9):
- ALD1 (AGD2-like defense response protein 1): enables, IDA PMID:23385743; IEA
- AT2G17630 (Pyridoxal phosphate (PLP)-dependent transferases superfamily protein): enables, IBA
- CBL (cystathionine beta-lyase): enables, IDA PMID:11402193; IEA; IBA
- DES1 (L-cysteine desulfhydrase 1): enables, IDA PMID:19955263
- GSA1 (glutamate-1-semialdehyde-2,1-aminomutase): enables, IDA PMID:27303897; IEA; IBA
- GSA2 (glutamate-1-semialdehyde 2,1-aminomutase 2): enables, IEA; ISS; IBA
- MTO1 (Pyridoxal phosphate (PLP)-dependent transferases superfamily protein): enables, IDA PMID:9531508; IEA
- PSAT (phosphoserine aminotransferase): enables, IDA PMID:30034403; IBA
- TAA1 (uncharacterized protein): enables, IDA PMID:18394996

Genes annotated directly: enables, IEA (70):
AAS, AAT, ABA3, ACS1, ACS10, ACS11, ACS12, ACS2, ACS4, ACS5, ACS6, ACS7, ACS8, ACS9, AGD2, AGT2, AGT3, AlaAT1, ALAAT2, AOAT2, ASP1, ASP2, ASP3, ASP4, ASP5,
AT1G11930, AT1G30910, AT1G33320, AT1G72810, AT1G77670, AT1G80360, AT3G17720, AT3G48790, AT4G23590, AT4G28410, AT4G28420, AT5G36160, AT5G44720, BIO1, BIOF, CORI3, CPNIFS, DELTA-OAT, DPL1, EMB1075, GAD, GAD2, GAD3, GAD4, GAD5,
GGT1, HISN6B, HPA1, LCB1, LCB2, MMT, MTO2, NFS1, OMR1, PHS1, PHS2, POP2, PYD4, SPT1, SUR1, TAT3, TAT7, TSBtype2, TYRDC, WIN1

Genes annotated directly: enables, IEA; IBA (10):
- EDA36 (Pyridoxal phosphate (PLP)-dependent transferases superfamily protein)
- SHM6 (serine hydroxymethyltransferase 6)
- SHM1 (serine transhydroxymethyltransferase 1)
- SHM3 (serine hydroxymethyltransferase 3)
- SHM4 (serine hydroxymethyltransferase 4)
- SR (serine racemase)
- MGL (methionine gamma-lyase)
- SHM7 (serine hydroxymethyltransferase 7)
- SHM2 (serine hydroxymethyltransferase 2)
- AT4G26860 (Putative pyridoxal phosphate-dependent enzyme, YBL036C type)
